Organism: Homo sapiens
Source: LncTarD

Positively regulated targets (1):
- IL6 (interleukin 6): Colorectal cancer, cell proliferation(+);cell growth(+);IL-6/STAT3 signaling pathway(+); PMID 31246342

Regulator (lncRNA or gene): LNRRIL6
